# SK-ES-1

Organism: Homo sapiens
Source: Harmonizome dataset Sanger Dependency Map Cancer Cell Line Proteomics
Set type: cell line
Association: gene-cell line associations by differential expression of genes across cell lines
Measurement: protein expression by mass spectrometry

cell line derived from Ewing's Sarcoma Tumour (Cell Model Passports, SIDM01111)

Higher abundance (99):
CARHSP1, CYP4F22, RRM1, RAB28, PUS1, CSRP1, NCBP1, PAPSS1, CAND1, SET, NUP214, ITPR2, GSTM2, HMGN3-AS1, SNRPF, IGF2BP1, NLGN1, NUCKS1, RBBP4, DPYSL2, ATP11C, PHPT1, PPIH, SUMO1, GPX7,
PNO1, NTMT1, ALDH9A1, NUDT1, USP48, ALDH1A2, RABGAP1, PHF23, TNPO3, TRAPPC3, LYPLA2, LOC105369971, WRN, TRIM28, RABL6, NECAB2, PSMB5, SNRPE, COPG2, TCEA3, LOC101928572, LOC105369582, PSPH, MGMT, IPO5,
PHF6, ARPIN, NAB2, UMPS, STRAP, PDS5B, PDCL, TLE3, FCGRT, PRMT1, SRRT, LRRC40, PPIL1, PRKDC, LTA4H, SORD, POLR2E, UBL7, SMARCD1, FDPS, LZIC, GAPVD1, ATXN10, FH, RPL6,
ENY2, KDSR, FLJ31662, THOC2, EPB41, MTA1, CBX5, PTBP2, PPP1R8, CHD3, TES, RAN, LRRC27, KPNA6, WDR5, AMPD2, THOC6, CAD, ZC3HC1, NME4, CA2, PPP1CC, DNAJC12, DDX39B

Lower abundance (99):
AAGAB, ACOT8, ADPGK, AKAP8, AP3B2, ATP6V0A1, BAK1, C1D, C1orf198, CAB39L, CD22, CD47, CEP350, CHMP6, CIC, CLTB, COA3, COPRS, CTNNA2, CYP2S1, DDB2, DDX52, DGKZ, DLX6, DONSON,
DPYD, ECT2, EFL1, FAM76A, GGACT, GGCX, GNG12, GOLIM4, GPRC5A, GRAMD1A, HCK, HLA-A, HMGCR, IDH3A, IGSF8, INTS6, ISLR, JAGN1, KIAA1217, LDLR, LOC105371745, LOC105376464, LOC105376613, LYN, MCCC1,
MCEE, METAP2, MRPL27, MRPL4, MRPL45, MRPL51, NFKB2, NSUN5, NT5C3A, OAT, PARD3, PCYT1A, PEX16, PIBF1, PIP5K1A, PKMYT1, PLA2G4A, PLCH1, POFUT2, PRKAA2, PTPMT1, PTPRK, RAB25, RAP2B, RGS19,
RMND5A, RPS6KA1, RPS6KA4, S100A10, SERPINA10, SHQ1, SLC25A29, SLC38A10, SNX7, SQLE, SRFBP1, TACC2, TANC1, TGOLN2, TMEM214, TMEM65, TPCN1, TRBV7-6, TRIM26, TTC33, TWSG1, UBE2J1, WDR76, ZNF48

Link: https://cellmodelpassports.sanger.ac.uk/passports/SIDM01111
